Organism: Homo sapiens
Source: ChEA3, ARCHS4 co-expression library
Content: the 300 genes whose expression follows the factor's most closely across public RNA-seq samples

Co-expressed genes (300):
MESP1, HNRNPF, TMEM178A, NAA50, DDX21, TARS1, TPT1, MTHFD2, CCT5, NPM1, TFAM, RSL24D1, GDI1, G3BP1, ZBTB6, EIF3E, SERBP1, IGKV3-34, LARP4, MEGF8, EIF3M, RAN, RFC3, RCC1, EIF4B,
NIP7, TMX1, HSPA9, RPL14, MAPK8IP3, NRAS, NOLC1, ERH, CLIP3, STK26, LYPLA1, CTTNBP2, CD55, ABCD1P5, RSL1D1, HSPD1, DKC1, CYCS, PTBP3, SDHD, ABRACL, MAPK8IP1, NOC3L, UCHL5, TRAV26-2,
SEPTIN3, KIF1A, ABCE1, SELENOF, RPS6, RPL27, CBX3P9, NDRG4, FGF6, SRCIN1, PSMA3, PALM, PSMA5, RPS3, PA2G4, BTF3, NLGN2, CLSTN1, CD48, CCT4, MAT2B, PIP5K1C, EIF1AX, GABBR1, NOP58,
RBM27, SYT11, CLIP2, PRKACG, SPTAN1, TOMM22, TIFA, ABR, FAM219A, DCK, REEP2, DEK, PACS2, KIF1B, ACAP3, TOM1L2, STMN3, EPN1, GTPBP4, NAP1L1, EEF1B2, MED4, APLP1, TSR1, SYNCRIP,
THAP1, B3GAT1, SCAMP5, PKD1, SGSM2, NRXN2, EIF2S1, APBB1, EIF3J, PLXNB1, CNTNAP1, RPLP0, GNAO1, TRIP13, MAPT, NR3C1, IPO7, CCT8, WDR36, NBN, CACNG7, PRRT2, DNM1, RAB3A, SPP2,
PHLDB1, RPF2, CCT6A, GPBP1L1, BRSK1, KIF3C, HMMR, RRM2P2, FAM168A, BRSK2, TRMT10C, CDC6, ARHGEF9, TMEM59L, ZC3H7B, STYX, RIMS3, TFB2M, RAD23B, CRMP1, ZSCAN18, RAD21, CADM4, NCAM1, NOL11,
CLSTN3, ADGRL1, MAP2, APBA1, DLG4, KIF5A, PSMG1, NFASC, ACTR2, PHB1, PDCL3, HCCS, MRPL3, MAPRE3, MAP1A, PMS2, ATP9A, RAB6B, EIF2A, MRPS35, SV2A, BTBD2, TMPO, ARHGAP11A, PCNA,
CTNNA2, DPM1, PRKAA1, PLPPR2, VAMP2, SEZ6L2, DPYSL5, KIAA0513, AP2A2, RPL38, LRRC4B, DEPDC1, PPP1R8, NISCH, BAG2, NIFK, PLEKHF2, GIMAP6, MAGED4B, CORO2B, CHAC2, KCNQ2, THRA, KARS1, CD28,
CBX3, BRIX1, DAB2IP, EPB41L1, ATP6V0A1, FEZ1, SUGP2, TMEM267, CDC37L1, SHC2, TAF9, NOB1, NUS1, EXO1, DAXX, RAP1A, STXBP1, TFDP1, RACGAP1, PPP1R12C, EVI5L, B4GALNT4, ARNT2, TUBA1A, PSMA1,
CELF3, DCLK2, FAM131B, LBR, PAK1IP1, FTH1P23, PSMA4, CACYBP, PTPRS, DNAJA2, KIF5C, ARL8B, CTNND2, ENO2, YRDC, CCNA2, TUBB2B, MAPK8IP2, GLRX3, ATP1A3, DCHS1, SLC38A2, MARCKSL1, RRM2, AK2,
SIRT1, PHB2, NYAP1, CEND1, DPPA2, CCNC, PTENP1, ATCAY, RPS7, POLE3, TTBK1, COA6, SLC25A51P2, UTP23, RALGDS, ETF1, PUS7, KNDC1, DR1, TRIAP1, LRP3, GDI2, PI4K2B, HDAC1, BCCIP,
HNRNPC, LYSET, GPATCH4, ANXA7, MCF2L, PIANP, LYAR, PDCD10, INTS13, SRPRB, JPH4, PCBP4, TPPP, TMEM151B, RUNDC3A, UHMK1, PSMA6, HSPA14, MAD2L1, CADM3, TUBB2A, SBF1, PRELID3B, MGRN1, MTSS2

Transcription factor: ATF1 (activating transcription factor 1)
